Organism: Canis lupus familiaris
Source: Gene Ontology annotations
Aspect: molecular function
Evidence codes: IEA electronic annotation

Genes annotated directly (2):
- SCN7A (sodium voltage-gated channel alpha subunit 7): enables, IEA
- PKD2L1: enables, IEA

GO term: osmolarity-sensing monoatomic cation channel activity
Enables the transmembrane transfer of a monoatomic cation by a channel that opens when a change in the osmolarity occurs in the extracellular space of the cell in which the cation channel resides.
Identifier: GO:1990760
Parent terms: is a osmosensor activity; is a monoatomic cation channel activity; is a gated channel activity
